Organism: Homo sapiens
Source: Enrichr library Rummagene signatures
Set type: gene sets mined from supplementary tables of open-access papers
Resource: https://rummagene.com/

Labelled down (192):
ABCA6, ACOX2, ACSBG2, ADAM2, ADCYAP1R1, ADGRE2, ADGRE5, AGXT, ALX3, ANKRD34C, ANKRD53, ASIP, ATG16L1, ATP8B3, B3GALT5, B4GALNT1, BMERB1, BTBD18, C1QTNF1, C4BPA, CA6, CAMK1, CAMK1D, CAND2, CATSPERH,
CCDC68, CCN6, CCT8L1P, CCT8L2, CD3D, CDH10, CDH11, CDH22, CDO1, CHI3L1, CHST10, CHST7, CLDN10, CLDN14, COQ8B, CORO7, CPLX2, CXCL11, CXCR6, CYP4F11, CYP4F12, CYP4F2, DGKB, DMP1, DNASE1L2,
DUOX2, EIF1AX, EIF1AY, EMP3, ETV5, FARP2, FBXO17, FGR, FJX1, FMNL1, FOLR2, FOLR3, FOSL1, FST, GABRB1, GALNT14, GJA10, GNG11, GPM6A, HAAO, HEYL, HLA-DMA, HLA-DQB1, HLA-DQB2, HLA-DRA,
HLA-DRB1, HLA-DRB3, HLA-DRB4, HLA-DRB5, HMGCS1, HMGN5, HOXB1, HPCAL4, HS3ST1, IFNA1, IFNA10, IFNA13, IFNA14, IFNA16, IFNA17, IFNA2, IFNA21, IFNA4, IFNA5, IFNA6, IFNA7, IFNA8, IL17A, IL18RAP, IL19,
IL33R, INPP4B, ITIH3, KCNIP1, KCNJ10, KCNJ4, KCNMB3, KLHL28, KLRD1, KRT14, KRT23, KRT81, LCP1, LIN7A, LUM, MAGEC2, MAMLD1, MATN3, MC4R, MINAR1, MLANA, MRPL41, MSX2, MTUS2, NDST3,
NEB, NMRK2, NOL10, NPPB, NR3C2, NRN1, OLFM1, OPRM1, P2RY14, PAH, PDC, PIK3C2G, PNMA3, PON3, PRKX, PRKY, PROX1, PRSS1, PRSS2, PRSS3, PRSS3P2, PRTN3, PSMB9, PTEN, PTPRCAP,
PYCARD, RARRES1, RBIS, RFTN1, RLN1, RLN2, RSPH14, SCN10A, SELL, SEMA4D, SERPINA10, SERPINB2, SERPINB3, SERPINB4, SERPINE2, SETD1A, SGCE, SH3BGRL, SLC14A1, SLC5A4, ST8SIA3, SUGCT, SV2B, SV2C, TAS2R10,
TBX1, TBX3, TGFA, TLE6, TMPRSS6, TNR, TPPP3, TSPAN7, TWIST1, UGT8, ULBP1, ULBP2, ULBP3, VIM, WNT16, XK, ZNF667

Gene set: PMC8519939-41525 2021 248 MOESM5 ESM.xlsx-PTEN DN V1 DN-Ensemble Gene ID
Study: PMC8519939
